Cutis laxa
Homo sapiens, Enrichr library Jensen DISEASES

Set type: genes associated with a disease
Resource: http://diseases.jensenlab.org/

Genes (24):
ABCC6, GSN, ATP6V0A2, PYCR3, PYCR1, PYCR2, LEMD3, ATP6V1E1, TALDO1, ALDH18A1, FBN1, LAX1, IFT122, FBLN5, ELN, APOC3, RIN2, EFEMP2, GGCX, LTBP4, ALG2, ALG8, LOX, GORAB
